# maturity-onset diabetes of the young type 10

Organism: Xenopus tropicalis
Source: Alliance of Genome Resources disease annotations
Evidence codes: IEA electronic annotation

A maturity-onset diabetes of the young that has material basis in heterozygous mutation in the INS gene on chromosome 11p15.5.

Associated genes (1):
- ins (insulin): implicated via orthology, IEA based on INS (Hsa)

Identifier: DOID:0111108
Synonyms: MODY10
Parent terms: is a maturity-onset diabetes of the young
